# hippocampal atrophy

Organism: Homo sapiens
Source: Rat Genome Database disease ontology annotations
Evidence codes: IAGP association of genotype and phenotype; ISO sequence orthology

This is a decrease in the size of the hippocampus as a result of some external stress or disease.

Genes annotated directly (2):
- HDAC6 (histone deacetylase 6): treatment, ISO PMID:31432127
- SQSTM1 (sequestosome 1): IAGP from ClinVar PMID:25741868

Identifier: DOID:9004947
Synonyms: atrophy of hippocampus
Parent terms: is a Atrophy; is a brain disease
